branched-chain amino acid biosynthetic process
Macaca mulatta, Gene Ontology annotations

The chemical reactions and pathways resulting in the formation of amino acids containing a branched carbon skeleton, comprising isoleucine, leucine and valine.

Identifier: GO:0009082
Synonyms: branched chain family amino acid anabolism; branched chain family amino acid biosynthesis; branched chain family amino acid biosynthetic process; branched chain family amino acid formation; branched chain family amino acid synthesis
Parent terms: is a branched-chain amino acid metabolic process; is a carboxylic acid biosynthetic process
Aspect: biological process
Evidence codes: IEA electronic annotation

Genes annotated directly (2):
- BCAT2 (branched chain amino acid transaminase 2): involved in, IEA
- BCAT1 (branched chain amino acid transaminase 1): involved in, IEA
